muscle structure development
Gallus gallus, Gene Ontology annotations

The progression of a muscle structure over time, from its formation to its mature state. Muscle structures are contractile cells, tissues or organs that are found in multicellular organisms.

Identifier: GO:0061061
Parent terms: is a animal gross anatomical part developmental process
Child terms with annotated genes: muscle organ development (75); somatic muscle development (1); muscle cell differentiation (130); myoblast differentiation (23)
Aspect: biological process
Evidence codes: IBA biological aspect of ancestor; IEA electronic annotation; ISS sequence or structural similarity

Genes annotated directly (4):
- CAPN3 (calpain 3): involved in, IEA; ISS
- FXR1 (FMR1 autosomal homolog 1): involved in, IEA
- SPEG (SPEG complex locus): involved in, IEA
- SVIL (supervillin): involved in, IEA

Genes annotated directly: involved in, IBA (5):
LDB3, PDLIM5, PDLIM4, PDLIM7, PDLIM3

Further genes annotated to more specific terms (179):
A0A8V0Y055 A0A8V0YA44 A0A8V0YZ16 A0A8V0Z7X1 A0A8V0ZHG0 A0A8V0ZUU8 A0A8V1A7R6 ACTA1 ACTN1 ACTN2 ACTN4 ADAMTS15 ADAMTS5 ADGRB3 ALPK2 ALPK3 AMBRA1 ANKRD1 APOA1 ASB2 ATVR1 BBS5 BIN1 BMP10 BMP2
BMP4 BMPR1A BVES CASQ2 CCNT2 CD81 CD9 CFLAR CHD2 CHRNA1 CHRND CNTNAP1 CSRP1 CSRP3 DAG1 DDX17 DES DLL1 DLL4 DMD DOCK2 DOCK2B DOCK5 DSP DUSP29
DYSF EDNRB EXFABP FHL1 FHL2 FHOD3 FLII FOXP2 GATA6 GLMN GREM1 HAND1 HDGFRP2 HES1 HINFP IGF1 IGFN1 ISL1 ITGA8 ITGB1 KDM1A KLHL40 KRT24 KRT8 KY
LARGE1 LEMD2 LMOD1 LMOD2 LMOD3 LOC101750972 LOC107049953 LOC107050773 LRP2 MAML1 MAPK12 MED1 MEF2A MEF2C MEGF10 MKL1 MKL2 MKX MSC MSTN MUSTN1 MYBPC2 MYBPC3 MYBPHL MYF5
MYF6 MYH11 MYH7 MYL2 MYL3 MYL6 MYL9 MYLK MYLK2 MYLK3 MYLPF MYOCD MYOD1 MYOG MYOM1 MYOM2 MYOM3 MYORG MYORGL MYOZ1 MYOZ2 MYPN NEB NEBL NEURL2
NKX2-5 NOG NOTCH1 NRAP NRG1 NTN3 OBSCN P02610 P29616 PAX7 PDGFRB PGM5 PKP2 POPDC2 POU4F1 PPP2R3A PRICKLE1 PROX1 QKI RB1 RBPJ REST S1PR1 SCUBE1 SCUBE2
SCUBE3 SDC1 SELENON SGCB SIK1 SIX5 SORT1 SRF TBX18 TBX2 TBX20 TBX3 TBX5 TBXT TCAP TCF21 TCF7L2 TGFB2 TMEM182 TMEM8C TMOD1 TMOD2 TNNT2 TNNT3 VPS54
WDR1 WNT11 ZFPM1 ZFPM2
